GO term: protein complex oligomerization
Species: Bos taurus
Database: Gene Ontology annotations
Description: The process of creating protein oligomers, compounds composed of a small number, usually between three and ten, of component monomers; protein oligomers may be composed of different or identical monomers. Oligomers may be formed by the polymerization of a number of monomers or the depolymerization of a large protein polymer.
Identifier: GO:0051259
Synonyms: protein oligomer assembly; protein oligomer formation; protein oligomerization
Parent terms: is a protein-containing complex assembly
Child terms with annotated genes: protein hexamerization (7); protein homooligomerization (146); protein tetramerization (73); protein heterooligomerization (18); protein trimerization (9)
Aspect: biological process
Evidence codes: IEA electronic annotation; ISS sequence or structural similarity

Genes annotated directly (3):
- DNM1L (dynamin 1 like): involved in, ISS; IEA
- SNUPN (snurportin 1): involved in, ISS; IEA
- ZC3H12A (zinc finger CCCH-type containing 12A): involved in, ISS; IEA

Genes annotated directly: involved in, IEA (9):
- NOL3 (nucleolar protein 3)
- CLDN1 (claudin 1)
- SLC31A1 (solute carrier family 31 member 1)
- STING1 (stimulator of interferon response cGAMP interactor 1)
- CD247 (CD247 molecule)
- BLM (BLM RecQ like helicase)
- HSCB (HscB mitochondrial iron-sulfur cluster cochaperone)
- MCU (mitochondrial calcium uniporter)
- IFIH1 (interferon induced with helicase C domain 1)

Genes annotated directly: involved in, ISS (4):
- TMEM70 (transmembrane protein 70)
- SLC9A1 (solute carrier family 9 member A1)
- STOML2 (stomatin like 2)
- GJA1 (gap junction protein alpha 1)

Further genes annotated to more specific terms (179):
A0AAA9S9T4, ACACA, ALAD, ALDH1A2, ALDH1A3, ALDH9A1, APIP, APPL2, AQP2, AQP4, ATL1, ATL2, ATP5IF1, BASP1, C9, CALHM1, CALHM3, CARD11, CARD9, CBR4, CBY1, CD74, CDADC1, COMP, CPSF6,
CPSF7, CRTC1, CRTC2, CRTC3, CRYZ, CUTC, ECT2, EHD1, EHD4, ELAVL1, FARSB, FIGNL1, FKRP, FUS, G3BP2, GLRA3, GRIA3, GSDMD, HCN1, HOMER1, HSD17B10, HSD17B8, ICAM5, ITPR1, ITPR3,
JMJD6, KCNA1, KCNA10, KCNA2, KCNA3, KCNA4, KCNA5, KCNA6, KCNA7, KCNB1, KCNB2, KCNC1, KCNC2, KCNC3, KCNC4, KCND1, KCND2, KCND3, KCNF1, KCNG1, KCNG2, KCNG3, KCNG4, KCNJ12, KCNJ2,
KCNMA1, KCNN4, KCNRG, KCNS1, KCNS2, KCNS3, KCNT1, KCNV1, KCNV2, KCTD1, KCTD10, KCTD11, KCTD12, KCTD13, KCTD14, KCTD15, KCTD16, KCTD17, KCTD18, KCTD19, KCTD2, KCTD21, KCTD3, KCTD4, KCTD5,
KCTD6, KCTD7, KCTD8, KCTD9, KRT1, KRT10, LETM1, LOC112443696, LRRC8C, MAT2A, MCOLN1, ME1, MS4A1, MSR1, NACC2, NLRC4, NLRP1, NLRP3, NME1, NUDT21, OSBPL2, OXA1L, PEX5, PKD1, PKD2,
PKD2L1, PNPT1, POLQ, PRF1, PRND, PRNP, PXDN, PYCARD, RBMXL2, RIPK2, RNF112, RRM1, RS1, SAMHD1, SCARA5, SHKBP1, SHMT1, SHMT2, SIGMAR1, SLC1A5, SNCA, SPAST, SSBP1, STEAP4, STK3,
STK4, TDO2, TGM2, THG1L, TIFA, TK1, TMEM120A, TMEM120B, TNFAIP1, TP53, TP53BP1, TP63, TP73, TRIM72, TRPA1, TRPM1, TRPM2, TRPM3, TRPM4, TRPM6, TRPM7, UGDH, UPB1, USO1, USP16,
VASP, VSTM5, ZBTB1, ZNF746
